# Melanocytes

Organism: Homo sapiens
Source: PanglaoDB
Organ: Skin
Germ layer: Mesoderm

Canonical markers (31):
- BMI1 (BMI1 proto-oncogene, polycomb ring finger)
- BNC2 (basonuclin zinc finger protein 2)
- CRABP1 (cellular retinoic acid binding protein 1)
- CTNS (cystinosin, lysosomal cystine transporter)
- DCT (dopachrome tautomerase)
- ENPP1 (ectonucleotide pyrophosphatase/phosphodiesterase 1)
- GPNMB (glycoprotein nmb)
- HSPB1 (heat shock protein family B (small) member 1)
- IL24 (interleukin 24)
- KLC2 (kinesin light chain 2)
- MC1R (melanocortin 1 receptor)
- MEN1 (menin 1)
- MITF (melanocyte inducing transcription factor)
- MLANA (melan-A)
- PAX3 (paired box 3)
- PMEL (premelanosome protein)
- POMC (proopiomelanocortin)
- PPARA (peroxisome proliferator activated receptor alpha)
- PPARD (peroxisome proliferator activated receptor delta)
- PPARG (peroxisome proliferator activated receptor gamma)
- PRKCA (protein kinase C alpha)
- PRKN (parkin RBR E3 ubiquitin protein ligase)
- PTGDS (prostaglandin D2 synthase)
- PTN (pleiotrophin)
- RAB38 (RAB38, member RAS oncogene family)
- SOX9 (SRY-box transcription factor 9)
- TFAP2A (transcription factor AP-2 alpha)
- TP63 (tumor protein p63)
- TPH2 (tryptophan hydroxylase 2)
- TRPM1 (transient receptor potential cation channel subfamily M member 1)
- TYR (tyrosinase)

Other markers (9):
AHNAK2, AHR, DKK3, FILIP1L, LOXL2, SLC45A2, SLK, TYRP1, ZC3H7A
